# retinal vein occlusion

Organism: Saccharomyces cerevisiae S288C
Source: Alliance of Genome Resources disease annotations
Evidence codes: IEA electronic annotation

Blockage of the RETINAL VEIN. Those at high risk for this condition include patients with HYPERTENSION; DIABETES MELLITUS; ATHEROSCLEROSIS; and other CARDIOVASCULAR DISEASES.

Associated genes (4):
- AQY1 (Aqy1p): marker via orthology, IEA based on Aqp1 (Rno), Aqp4 (Rno)
- MET13 (methylenetetrahydrofolate reductase (NAD(P)H) MET13): implicated via orthology, IEA based on MTHFR (Hsa)
- MET12 (methylenetetrahydrofolate reductase (NAD(P)H) MET12): implicated via orthology, IEA based on MTHFR (Hsa)
- YLL053C (uncharacterized protein): marker via orthology, IEA based on Aqp1 (Rno)

Identifier: DOID:1727
Synonyms: occlusion of retinal vein; retinal vein occlusions; retinal vein thrombosis; RVO; thrombosis of retinal vein
Parent terms: is a retinal vascular occlusion; is a Venous Thrombosis
